Kinase: PIP5K1A (phosphatidylinositol-4-phosphate 5-kinase type 1 alpha)
Species: Homo sapiens
Database: KEA3, ARCHS4.coexp library
Content: genes co-expressed with the kinase across public RNA-seq samples

Co-expressed genes (300):
IQGAP3, ANP32A, UBQLN1, SHC1, CALR, SZRD1, NOL6, URB1, CKAP5, SRRT, SNRNP200, PIEZO1, FLII, TRIM28, HYOU1, CHD4, SLC39A1, RPL4, ACLY, ARF3, TCF20, ACTN4, SSRP1, KIRREL1, CLTC,
P4HB, FBXL19, PSMD3, USP5, ALYREF, ZBTB12, ZNF598, CARM1, PKM, LARP1, EIF3B, NSUN2, DHX37, RANGAP1, LMNB2, SF3A1, NRAS, CHERP, CHPF2, DLST, EIF4G1, SND1, FAM120A, NCAPD2, KPNB1,
HDGF, MLEC, YKT6, TNPO2, GIPC1, KIFC1, SEC16A, SF3B2, TRIP12, TRAF7, UBE2E1, PTPA, MTA2, PCNX3, EIF4B, ANKRD52, AP1S1, CCAR2, PRPF8, CDC42BPB, DAZAP1, IARS2, STRN4, GTF3C4, CHD8,
HIRA, SF3B3, ETF1, UBQLN4, HDLBP, UBE2Z, TEAD1, GANAB, VARS1, TRIO, TTLL12, ATP2A2, RCC2, BRD2, NFE2L1, EIF4H, BCL9L, SP1, SMARCD1, EXOC7, IPO7, CAD, UBA1, NOP9, MYH9,
POLR1A, CPSF7, AKT1, INTS1, TRRAP, EEF2, BLTP2, SEC61A1, CDK16, RAI1, GPR107, RAD23B, PRKCSH, ACACA, TAF15, TICRR, EPHA2, SERBP1, CTNNA1, ATAD3A, KMT2D, XPO1, ISY1-RAB43, PLCG1, STIP1,
PES1, CENPB, NDST1, MTA1, NUP205, GCN1, NONO, DDX11, CSDE1, NUCKS1, SLC4A2, UBFD1, IPO4, ATF4, GALNT2, SREBF2, CEP55, NIBAN2, MYBBP1A, NCAPG2, HNRNPU, HNRNPAB, UBR4, FUBP3, UGGT1,
NOC2L, DAG1, JPT2, CAPRIN1, TKT, GTF3C1, ANLN, ATAD2, FAM168B, MTOR, TOMM20, TSSK5P, FOXK2, POLR2A, LRRC59, LRPPRC, KHSRP, SMARCD2, ADAR, NACC1, FLNB, ZNF664, SLC1A5, UBE3C, DDX23,
ENSA, BAG6, FUS, TAOK2, HNRNPUL1, DDB1, SEPTIN9, ILF3, LAMC1, GTF2I, KDM5C, NUP153, ABL1, PRRC2A, RNF40, UPF1, TNFRSF10B, ZNF512B, INPPL1, INCENP, NCOR2, YBX1, HCFC1, PRRC2B, MED13,
LMNB1, SRCAP, DHX9, HNRNPL, LSM14B, ARCN1, CMTR1, PTPN11, HEATR1, NELFB, TNPO1, SMCR8, IPO5, CLPTM1L, HASPIN, PBX2, IRAK1, SLC7A1, DVL3, RBM12, MPRIP, CLUH, ADAM15, SLC39A7, HNRNPUL2-BSCL2,
AFF4, FOXM1, ACIN1, U2AF2, FKBP10, MOGS, ERF, XPOT, GATAD2A, UBAP2L, ZDHHC5, SYMPK, RACGAP1, SCAF1, MAZ, MYO1C, POM121, AP2B1, NSD2, SMG5, ZC3H7B, NSD1, FLNA, NUFIP2, DDX42,
NPLOC4, NOTCH2, ERGIC1, RRP1B, SLC7A5, ZNF768, APH1A, GLYR1, RPL7A, FKBP4, MDC1, ATP1A1, EIF5A, HNRNPK, EIF3C, QSOX2, CDC25A, ENTR1, SRRM2, POLE, E2F1, AKT1S1, MYOF, NUP188, ITPR3,
CNOT12, RCC1, GNB1, RAB35, CCT3, ICMT, CERS2, UBTF, ATXN2L, CANX, WDR5, SRSF1, PRKDC, GBF1, CNOT1, SCRIB, HUWE1, RPTOR, WNK1, SUPT6H, RAVER1, CNOT3, ATXN7L3, ARHGAP35, PDCD11
